Relations of Homo sapiens DEFB129 in MSigDB transcription factor motif sets, through Pathway Commons

DEFB129 has its expression controlled by SRF.